Organism: Rattus norvegicus
Source: Gene Ontology annotations
Aspect: biological process
Evidence codes: IBA biological aspect of ancestor; IEA electronic annotation; ISO sequence orthology

Genes annotated directly (2):
- Gmfg (glia maturation factor, gamma): acts upstream of or within, ISO | involved in, IEA; IBA
- Gmfb (glia maturation factor, beta): involved in, IEA; IBA

GO term: actin filament debranching
An actin filament severing process that results in the removal of actin filament branches specifically at the branch points.
Identifier: GO:0071846
Parent terms: is a actin filament severing
